microRNA set: NAD binding (GO:0051287)
Species: Rattus norvegicus
Database: miEAA, GO Annotations indirect mature

microRNAs (4):
- rno-miR-214-3p
- rno-miR-378a-3p
- rno-miR-7a-5p
- rno-miR-7b
